# mitochondrial proton-transporting ATP synthase complex assembly

Organism: Sus scrofa
Source: Gene Ontology annotations
Aspect: biological process
Evidence codes: IBA biological aspect of ancestor; IEA electronic annotation; ISS sequence or structural similarity

The aggregation, arrangement and bonding together of a proton-transporting ATP synthase in the mitochondrial inner membrane.

Genes annotated directly (7):
- ATP23 (ATP23 metallopeptidase and ATP synthase assembly factor homolog): involved in, IBA
- ATP5F1D (ATP synthase F1 subunit delta): involved in, ISS
- ATPAF2 (ATP synthase mitochondrial F1 complex assembly factor 2): involved in, IBA; IEA
- FMC1 (formation of mitochondrial complex V assembly factor 1 homolog): involved in, IBA; IEA
- OXA1L (OXA1L mitochondrial inner membrane protein): involved in, IEA
- TMEM242 (transmembrane protein 242): involved in, IEA
- TMEM70 (transmembrane protein 70): involved in, IBA; IEA

Identifier: GO:0033615
Parent terms: is a mitochondrial respiratory chain complex assembly; is a proton-transporting ATP synthase complex assembly
